Factor: GATA1 (GATA binding protein 1) (part 4 of 7)
Species: Homo sapiens
Database: GTRD 20.06
Method: at least one ChIP-seq meta-cluster of the factor in the promoter, -1000 to +100 bp from the transcription start site

Bound genes, continued:
ZNF292 LINC00426 SLC25A36 DAND5 CKAP5 AC007637.1 LOC124904687 SCD POLRMT C8G GAS7 MIA2-AS1 CTU2 ENSG00000254949 LIX1L-AS1 ITGB1BP1 DLGAP2 PLB1 FHOD1 ZNF442 LANCL2 SCMH1 PRR36 ENSG00000233854 OGFR-AS1
ENSG00000229131 AC139149.1 AL157786.1 MKKS PLEKHH3 GALP SPINK2 MIR1260B KIF2A ZNF300 RPS27 AC068987.2 ENSG00000280139 LEMD1-AS1 THBS4-AS1 HYOU1 AGPAT3 CIMAP2 SGSM1 STAT5A AICDA OR3D1P ENSG00000271711 OGFR IL18RAP
AC025766.1 F2RL2 NOSIP AP004609.3 ZDHHC5 CFB SPON2 ART3 OR51T1 ENSG00000269476 ERGIC2 MARCHF8 LCA5 B9D1 ENSG00000279040 ZNF852 ABCF2 CISTR ZNF337 GABBR2 ENSG00000249421 PTPN1 LIPT1 BCL2L15 GCNT3
LOC102724446 BLZF1 LOC105372705 PTP4A3 PPIH ARL14EPL NTRK1 EIF2B2 PPP1R35 PLK1 AC007673.1 NATD1 LINC01347 STAG2 ENSG00000279602 AC136424.2 ASS1 ENSG00000259315 WASL ISCU AC005785.1 TFR2 NCOA7-AS1 SLC39A7 ENSG00000231471
ENSG00000236200 P3H2-AS1 HCG9 GGT7 DHX30 CBR4 BAIAP3 MIR378H ARHGAP1 UBXN1 ENSG00000176222 LINC01757 KIF15 MIR378A HIGD2AP1 PAGR1 AC008840.1 ZNF607 TTLL3 FBXO46 GSTM2 SUN1 S100Z Telomerase-vert AL135818.2
DTWD1 UEVLD THBS2 AC005696.2 GMFB TRIM65 FHIT AREL1 MCPH1 DNTTIP1 PAF1 HES6 CCDC69 KBTBD8 DHPS GEMIN5 PPP1R12A ENSG00000226580 ENSG00000249226 TTPAL SLC17A1 INKA1 LOC105375623 EOLA1-DT RPL26
EP400P1 SLC12A9 CARD14 LINC00339 LYPLA2 ENSG00000250156 ARHGEF26-AS1 RPS8 ELOVL6 CCDC27 MED12 HUWE1 ENSG00000234104 GLRX DSCC1 TRBJ1-6 MIR16-2 ENSG00000224616 MIR3650 SET MIR2113HG WDCP GTF2IRD1 LOC646548 CCDC86P2
TRAT1 ZNF526 LOC645266 ASB1 MYOT DNTTIP2 NGFR GDF5 RNU6-1233P CPSF7 CLTA TRDJ1 KAT2B OPHN1 AC114488.3 ITFG2-AS1 LINC00607 SLC30A10 ENSG00000236888 ENSG00000280671 ZBED8L MIR4258 ABHD3 NPM3 MRPL41
UTP14A GSK3A SMYD3 ZIC2 GATA3 BRAF ARRDC1 AC064801.1 SLC14A1 CYP27A1 CFAP107 ENSG00000259348 ENSG00000125695 SBNO1-AS1 ENO3 ENSG00000256637 LINC03002 TMEM220 RNA5SP338 ARHGEF37 CNOT9 TRAJ20 AC012640.1 BMAL1 GPS2
ZBTB6 VGLL4 SLC6A5 MTRFR FGFRL1 MIR4499 CSE1L-DT CHKA PPIAP30 SNORD45C SH3YL1 ENSG00000250299 LOC124900275 MELTF-AS1 STK25 ENSG00000229999 GOT1L1 ARHGEF2 ERLIN1 ZNHIT2 RNFT1-DT CCDC97 PASD1 ISG15 TMCO1
KPNA1 IGLV3-15 IGKV1-27 CIAO2A ENSG00000273734 LOC100422549 PLCB3 P2RY10 AC005224.1 PSMB3 ENSG00000259003 DALRD3 PPP1R15A TEX10 RNU6-31P AC084809.1 MTMR9LP CYB561D1 FCER2 ENSG00000265428 TRIM39 SEMA4D MRPL20 ENSG00000213877 UCHL3
ENSG00000268784 TM9SF1 CCDC171 YIPF5 ENO2 RNVU1-34 DLEU2 PMS2 RAB26 SLC24A1 CYMP WDR20 NIPSNAP2 RNU6-826P AC046195.2 ENSG00000250258 PTRH2 MACROD2-IT1 YY1 CREBL2 ENSG00000277577 ENSG00000281938 GLT8D2 MCTP2 AC096649.1
CCDC7 PCSK4 TMEM37 SLC25A5-AS1 HSPA1L RPL32P27 HGD RNA5SP44 ZCWPW2 LOC105370185 ENSG00000274020 ENSG00000236942 MDGA2 TFE3 RPL36AP29 AL357078.1 AL133410.1 NR2C1 TVP23C FAM91A1 VWA3A INPP5B APOBEC3B SPSB3 MRPS18C
H2AC6 TTC23L-AS1 MTND6P24 FTO MEGF10 LINC00471 HYAL3 PLAA CPD RSRP1 AGPAT5 TBC1D30 KHDRBS1 DENND1C U95743.1 GRSF1 ENSG00000231020 ENSG00000280060 TEN1-CDK3 MANBA TSPAN6 AL160291.1 LOC124900305 YLPM1 CENPF
ANGEL1 RAP1GAP MRPS5 KAT7 ADD3 RN7SKP4 TPRG1LP1 AC103952.1 FSCN1 ENSG00000227262 PPP1R12A-AS1 MRPL38 CRY1 ATP8B3 SS18L2 KCNQ1 RHOC ENSG00000242756 HHAT C1orf54 ENSG00000228687 ZNF570 GATA6 NLRP12 AC134312.6
RXYLT1 KCNMB4 PRR29 RSL24D1 RNU6-813P KRTAP2-4 ZWINT EYA4 PCSK6-AS1 RPS18 AGMO TFG PFN1 AC007405.2 ENSG00000257767 NFIA-AS2 METTL21A ALDH1L2 CEP20 ENSG00000262140 PERM1 FSAF1 MSH5 CAV2-DT CFAP57
NUBPL ZNF511 VCP TOMM70 TTC4 VANGL2 SPINK4 MKNK1 ZNF516 NT5C2 RRP12 AC005779.2 BCR AL583722.1 ZNF461 SP8 MLKL RNA5SP359 CHD7 AP000692.2 FAM111A RNU7-1 TRBV5-7 STXBP3 DNAJB9
TSR1 SNAP47 MIR4309 ENSG00000230647 ENSG00000239523 DRC8 KCTD14 TMEM267 ENSG00000274430 UBXN4 ENSG00000257037 INTS13 KLHDC1 AL023803.3 ZNF449 MAIP1 CSTF2 RPS17 SNTG2 AC104564.5 ENSG00000248696 SAMD11 ANKRD50 AARS2 WT1
ZBTB38 AL353771.1 HMGN3 AGFG2 ZSWIM1 RPL36P6 CLCC1 WNT4 CMC1 ATP6V0C TMEM18-DT LINC01072 SNORA73B RAB32 ENSG00000248275 CYP2R1 IL36R RC3H1 AC079203.2 ZSCAN20 ENSG00000249881 AC093766.1 AC011518.1 FER1L4 FKBP3
ENSG00000260081 MTCYBP22 IRS2 ENSG00000233547 HSPA1B PABPC1 TMEM201 NCEH1 ZFHX2 SAP18 AUP1 LRRC17 DHX29 LINC00491 AC080129.1 TIMM29 ETNK2 ENSG00000260622 GSTM4 FAM219A LOC101929566 ENSG00000186369 FAR1 ZNF85 FBH1
ENSG00000243280 ENSG00000278952 ENSG00000256464 BIK VAV1 ANKUB1 PON2 KLHDC10 RPL12 CORO1A SH3BGRL PSEN1 GLB1L2 ENSG00000277072 NXF1 DDX59 SBK1 ENSG00000255872 PPP2CA RNASEH2B ZFYVE19 SEMA7A ENSG00000274755 ENSG00000253669 LIG3
ANAPC5 SNUPN CYTH3 QARS1 UBR7 GBA1LP AC124016.2 IKBKB PRR5L COX6B2 ENSG00000223039 LINC00896 ASAH1 JPH3 THADA DZIP3 KCTD17 ST20 EXOC3L2 ENSG00000234678 AC096920.1 TK2 SNX6 CHKB PNLIP
PDPR2P ENSG00000248101 ENSG00000217643 PRG4 RADX EIF4A1P7 ANGPT2 C1orf122 NHLRC1 ENSG00000273269 MRPS33 AL078587.1 PLEKHA7 ENSG00000244009 DHX38 PRR11 ENSG00000229906 PRDX2 REC114 ABHD6 C2orf42 RUSC1 LOC105371083 ALG1L8P AC092902.2
CELF5 NUP35 LINC02762 TTBK1 TNK2 MIR4756 TANGO6 BTD CCL26 ENSG00000235282 LINC00467 ZDHHC17 RASSF6 RNASEH2A MPPE1 CDC50A AC138512.1 EPCIP YTHDF2 ADAMTS6 INPP5K POLR3F LRRC45 MOV10 DUBR
CCDC121 ENSG00000240992 GDAP2 LOC124900553 CLDND2 CERS4 GNAI2 CSF2RA ENSG00000224063 ENSG00000236021 NUDT3 CCDC92 AGPS-DT RPS5 POLR2H ENY2 AC131159.2 AC092567.1 AC104534.1 AC009097.2 IQCH-AS1 RNA5SP451 LOC730098 SNED1 NT5C1A
ENSG00000276706 ENSG00000236018 ZNF561-AS1 NPC1L1 VWA5B1 LINC02268 DDHD1-DT ESYT3 RINL ANO9 ENSG00000223791 KRT10 ZXDC CFAP45 FGF22 RCOR3 TSPAN5 CHD1L HSCB CDKN2C ENSG00000260735 ENSG00000233632 LOC105369187 COX7A1 GLI1
CEP41 MAP2K5-DT OGFOD2 MLANA PPM1M OR52E6 AC019197.1 CFAP99 SEC24B-AS1 VPS11 RNVU1-7 LOC124904701 MED24 CEROX1 RPL21 PIGQ CLCN7 H4C3 SCRIB SH3BP1 CFTR RABGAP1L-AS1 AC067750.1 SCYL1 CNEP1R1
AP003419.2 UBE3A SLCO4C1 CDK20 CRELD1 RNU6-1301P HAPLN4 MAPK3 ADA2 USP36 ENSG00000225675 ENSG00000259265 ARHGAP42 CBX6 ETF1 EMC4 DAB2IP ENSG00000280379 PHETA2 RNF13 ENSG00000225370 OSBPL11 RMP24 CYC1 ENSG00000249755
MAZ LOC392266 LINC01275 GMPS MICU2 ADCK2 CEP44 CHEK1 DDX52 PXK LSM14A KANSL3 DNAAF9 ASB16 EDEM1 ENSG00000223804 KLHL18 TSPAN4 MTRES1 RTCB NAXEP1 AL137784.2 RNU6-744P UBALD1 TEN1
STUB1 DDX55 RNGTT MCM8 RNVU1-22 RNU4-29P DISP2 AJ003147.1 MASTL GMDS KBTBD2 MSL3P1 ERMARD XRCC6P2 RNU7-120P ALG1 RRN3 ACTN1-DT SPART ACHE ZKSCAN3 PRPF38A ASB5 AL451007.2 METTL3
ACTB LOC105375851 ENSG00000220739 XXYLT1-AS2 MCF2L2P1 RNA5SP80 BMP2K RIOX1 FBXL15 CCPG1 AGPS LINC03050 GPT2 CSRP2 ENSG00000196301 MIR5708 OR10W1 AC131235.3 RFX1 AP5Z1 RPL11 LRRC32 LPCAT1 IGFBP3 GNG3
AP3M2 ENSG00000233098 DNAJC19 GRIN1 GTPBP1 MRPL45 AC092059.1 SMTNL2 IARS2 SNORA17A RCC2-AS1 GMPPB RBM19 NSRP1 PFKM S1PR5 IFITM1 ZNF585B BROX ANKHD1-DT NPTN OR51B3P PIM1 ACBD3 RNU2-19P
CEP192 RIOK1 GADD45B DLGAP4-AS1 KRT18 AF287957.1 TREX2 KBTBD11-OT1 NFIA KNDC1 CT55P2 ENSG00000227543 CIMIP5 GORASP1 PPARD PKN2-AS1 RAD51-AS1 ENSG00000276667 NFE2L1-DT TAF8 RGS20 C6orf89 MIR3912 GCSAML DCHS2
H2BC5 ENSG00000254512 UBXN6 FAM110B KCTD15 CSAG4 TMBIM4 TMEM86A ENSG00000237877 ENSG00000241592 GET1 HSDL2 ANKDD1B NUDT4 LINC02734 DHH-AS1 DGKE RPL36P11 PYGO2 BAP1 SNORA48 MIR4304 SSUH2 TMSB4X INPP5F
DHX34 RAB6B TOX-DT MANEA RNU1-43P KLHDC3 KCTD2 TMPRSS11B RN7SL371P REEP5 DOCK7 HADHA SLC9A1 STX5 IGDCC3 TRPT1 ARNT C14orf119 GPR3 ZNF277 ZFP90 PSMB7 B4GALT1-AS1 ANGPTL4 LAPTM5
PELI3 COMMD5 PFDN4 MIR3178 SYK RAPGEF3 CASC3 ENSG00000256987 AGPAT1 ABR GPR89P LIN52 KLC3 YWHAE ENSG00000275674 ENSG00000252045 KANK3 SDS RAB28 KHSRP PAPOLA NANP ENSG00000279845 TCP10L ENSG00000259602
ENSG00000257991 RNU6-437P ZNF432 TSPAN12 ENSG00000281282 STC1 GRAMD1B NEMP2-DT GAB3 MYBPC1 SCYL3 THOC3 NUSAP1 ENSG00000258645 CTSC IL13RA1 TUBA3FP ENSG00000281657 FA2H TXK RN7SL434P ENSG00000257345 TRIM16 MIR205HG AC135279.4
GAL3ST3 PACS2 FAM187A CYGB FAM124A LOC105371062 HADHB MIR5696 PRMT6 AC097110.1 FTH1 ENSG00000269667 RPL26P29 ENSG00000267561 TMEM135 TBX2 SGMS1 NR1H3 KLHDC8A CPSF3 DERL3 NLRP2 LINC00543 RN7SKP207 JUNB
TBC1D9 R3HDM2-DT FTSJ3 GPR161 SCARA5 TJP1 TAS2R5 ENSG00000258301 TENT5D GEMIN2 AL121985.1 RNU1-100P MRPL39 LOC124900370 AKAP12 TTC21B JAG1 AC010997.5 SLC9A3-OT1 AC135178.4 SNRPB ZNF140 NIPAL1 CFAP96 SDHB
ZNF613 INO80 RMC1 POLR1F SRC AC108693.2 DNAAF3-AS1 ENSG00000251504 NFE2L3 SLC20A2 AC008738.3 ZNF232-AS1 OR2Q1P ACTG1P25 ENSG00000259953 UBE3D E2F6 SLC35F5 ENSG00000235224 ENSG00000218027 AC245014.3 ENSG00000266604 MCM3 ANKRD55-AS1 LRP2
ATP5PB ENSG00000249735 RN7SL446P AGGF1 FCF1 MIDEAS RNU6-833P FOXO1 VPS26BP1 SNCA-AS1 ENSG00000229816 GATA3-AS1 ENSG00000230310 ENSG00000254974 TMCC3 ENSG00000140650 AJ003147.2 DNAJC4 RTN1 UNKL CPVL CIB4 AC011773.1 MTNAP1 ZNF826P
HASPIN ENSG00000204060 CNTN4 IFITM2 CUL3 RELL1 PPP1CA ZNF317P1 FAM3A PHC3 ENSG00000261439 CCNYL2 MCUB MTND5P17 DISP3 ZNF92 ENSG00000250655 CCNG1 ACTL6A MIR6854 MYRF-AS1 NUCB1 ENSG00000257624 METTL24 GTF2H4
AC009303.3 USP2-AS1 PPP1R14A CHML SLC25A4 ENSG00000273179 KRT79 DCLRE1A MRPL32 LOC100507053 TBL1XR1 RNU7-133P HOPX DPCD PRDX6-AS1 SLC7A2 APOBEC3B-AS1 C13orf42 ZNF688 ENSA C9orf78 PPIAP88 RNF130 SEMG1 ENSG00000237663
RNA5SP131 DBI AC120024.1 MIR193A ENSG00000266955 VCPKMT AC104506.1 ENSG00000225760 PAM16 NDUFC2-KCTD14 DSCR4 MAFA LINC01923 ZNF426 SMARCD1 PDIK1L RNU6-402P RPL7AP70 DKK3 LINC00862 PAFAH1B2 ADAMTSL3 CTNND1 PSMG4 CNOT10
DLL1 ENSG00000278045 PPP3CB-AS1 MIRLET7A1HG RRBP1 AL161757.5 OTULIN-DT LOC124906892 PER2 ENSG00000276074 S100A2 ENSG00000275198 SPOCD1 SNORA14B AC145285.3 ENSG00000283189 RNU2-41P ANKRD34B CDC14B GAREM1 ENSG00000236677 TMOD3 SYCP2 ENSG00000213560 MIR4281
CLBA1 UPP2 ENSG00000279713 ENSG00000230502 CBX5 ENSG00000267268 AL138895.1 ABHD4 MFAP4 SCAND1 ZNF786 CCDC61 CCND3 PITPNC1 PPP4R3A TRAV10 RECK ACP2 IGSF22 ENSG00000272657 MIR135A1 ICAM4-AS1 CDK6 MIR181A2HG NUP107
ENSG00000230731 ENSG00000260005 LOC124904522 NDUFC2 IMPA1 HEXA UBE2G1 FRG1BP ESRRB TMBIM6 TLR6 U2AF2 GPSM3 ENTPD1-AS1 RNU6-1055P TRGJP1 MTND1P16 ENSG00000264289 AC025287.2 ENSG00000270497 NNMT AC008280.3 RPL28 MIR145 RNU1-16P
ZNF638 SNORD118 RPEL1 TOR1A RIOX2 ADD1 MIR6762 HOXA9 INKA2-AS1 PARD6G ZNF730 CITED2 LENG8 ENSG00000251644 HIPK1 BTN3A2 ENSG00000244573 DCDC2B SQOR UBE2I-AS1 ALOX5 FAM86JP MINCR IFT52 MRPS21
ANKRD7 AC120498.9 DPH5 RRAGC RNU2-37P RNU6-1160P CEMIP2 TLE3 TBX15 MIR4754 PGGHG MID1 NUDT16-DT ENSG00000281311 EFCAB6 OR8G3 MACC1-OT1 UXT-AS1 DNAJA4-DT AJUBA ENSG00000225745 MIR6726 LIMA1 PARS2 RNU5E-4P
SCARNA2 ZNF143-AS1 PHLPP2 ENSG00000262587 AC044849.1 AC004943.1 AC016700.3 SNORA26 NDUFV3 CSTF3 ENSG00000250634 CBLN3 CLCN1 HP1BP3 EIF4B ENSG00000227671 MADD ENSG00000257341 FOXO3 AC108134.2 ASB16-AS1 ZNF674-AS1 ATXN7L3B MPV17 ENSG00000259700
AP000350.5 MIGA2 UNC5B-AS1 FGL1 ITGA1 ULBP3 SSBP2 NR2F1 AC008667.3 FAM156A HPGD PDE4DIP ENSG00000119812 LOC102724594 OAS1 TSEN2 EZR ATPAF2 LTO1 ENSG00000176752 MRPL57P8 STK16 FST HPD PDE4A
XAGE5 ITK CELF2-AS2 AL050403.2 PLPP6 SAT1-DT UBAC1 POLR2J3-UPK3BL2 DKKL1 JMJD8 GNAI3 POLA1 TTF2 RBPMS UBE2O AC009511.2 ENSG00000244382 MIR6790 RNU6-547P MIR4999 KMT2C LOC124900330 TRPM1 RNU2-51P RNU4-59P
CBLL1-AS1 ST6GALNAC4 NFX1 GIMAP2 ENSG00000277426 WDR7 RENBP ENSG00000004866 PRKD1 SOX10 LINC01565 LINC01694 PKD1L1 TMEM184C TGM1 ADAR GOLGA8B ZNF205 TRIM67 ENSG00000205361 AL162258.2 POLR1C SZT2 AC005288.1 RAD51
PPP4R3B-DT RAP1GDS1 ATG10 ENSG00000226121 TUT1 CNOT8 RAMAC PCDHA7 ENSG00000269026 URI1 ZXDB ENSG00000281348 JAZF1 ENSG00000269516 UBTD1 ADISSP CTH EPG5 MIR574 KCNS2 ZDHHC7 ENSG00000276680 LINC01090 MTREX IQCE
BARHL2 RAB3IL1 CENPM LOC100129135 PLXNA3 TMEM258 MIR219A2HG BIN2 ENSG00000258658 MVB12A CBLB DAD1 VPS25 MNX1 SEH1L ZC4H2 HNRNPC ENSG00000283408 MICALL1 TMPRSS4 AC073575.2 RTN4R TMEM147 ATRAID MTERF3
ENSG00000260493 NKX2-6 MIR4765 ENSG00000223117 ZNF502 ENSG00000260641 ENSG00000278029 GSTA4 AL162726.4 RPL37AP4 GRPEL2 ZBTB7A PDCD4 MPHOSPH10P1 AMACR FBXL8 ABCB9 CDC20-DT RARS2 KDM4B ENSG00000261071 MRPL47 SYT3 TPTE2-AS1 RNU4-75P
SNRNP70 ATXN7 EHD4 NDFIP2 RNU6-883P PCDH17 TTC7B-AS1 ST6GALNAC6 ENSG00000232454 ENSG00000238199 RRAGB ACVR1 SLC35B2 LINC01981 ENSG00000244153 ENSG00000265798 INSIG1-DT IL18R1 ENSG00000278791 SEC23IP AL355075.3 ATP5F1D ENSG00000228262 ENSG00000237606 PIGX
GGA2 GNB2 USP15 E2F3 EPS15-AS1 ENSG00000225422 ASPSCR1 MIR4766 WDR41 CACNB3 ZNF384 PRP4K DKC1 DNAJA4 AC104964.2 PPA2 TRMT1 SNORD14E ENSG00000205622 CDK4 ENSG00000274269 SHTN1 DNAJA2-DT BARD1 FBXL3
CTSS AC127002.2 DRAM1 EEF2K MDH1 LGR4-AS1 NOTCH4 ENSG00000255819 ARHGEF12 KALRN ST8SIA4 IGFL2-AS1 LEPROTL1 ENSG00000225511 ALAS2 COA8 ENSG00000225774 ARL3 ENSG00000276929 GRIP2 GARS1 LOC105370921 LRRC51 MIS12 MIR3661
ATAD3B PDSS2 SNX30-DT SC5D AC020978.4 F12 SPAG1 GSTM5 RIC8B SHFL ENSG00000279631 ENSG00000256948 ZNF445 AHR KLF1 ENSG00000279539 AC104461.1 PDIA6 IFFO1 CNBD2 RAB11B-AS1 ATP6V0D1 ENSG00000239793 STX5-DT RUMY2
TSN SMC3 KHNYN FAM184A ZNF697 GOLGA7 BCL3 DGAT2L6 IKBKB-DT EFCAB9 IGLV1-40 CFAP43 PCK1 C17orf75 ENSG00000225336 PIAS4 H2BC7 FRMPD2 EXOSC6 AC004895.1 ENSG00000232789 METTL1 YPEL3 TPSD1 AC007881.3
FSCN2 MIR221 CDS2 DIS3 ENSG00000270839 PNLIPRP3 KIF17 LIN7C BBS7 AC087289.4 RMDN1 KIAA0930 THAP4 CLDN1 AL133232.1 FAM89B KIAA0319 CSMD2 ZNF623 FPR1 HSPH1 RAP1GAP2 MCIDAS CIPC RNU4-73P
RFC3 MPP7 ENSG00000237004 AGAP3 HMGXB4 ADNP2 AC023509.3 CP CPED1 BX255925.1 MTCO3P21 CACUL1 ENSG00000273701 ATOSA GVINP1 EPHA3 AC113382.2 SPAG16 CFAP68 RNA5SP197 PPIC ZCCHC24 AC099684.3 HBZP1 ERVK3-1
B4GALT6 RNASEH2C OR52N1 THAP7-AS1 PHF5A ENSG00000267209 TSKU NHSL3 PSMG3 ENSG00000267432 PTPA MIR3913-1 ENSG00000237540 PHGDH ENSG00000272888 KDM8 GPR158 ZNF503-AS1 BRI3 ENSG00000269580 GSK3B-DT NAA50 RHCE PRDM11 RN7SL333P
SLC44A2 SMPDL3A MTND2P40 KCNAB2 ABCC4 ZC2HC1A ZBTB25 CDC42BPB STX18 AC025442.1 EIF5A2 EHMT1 ENSG00000228340 COL9A3 MTCH1 SH3BP5-AS1 LOC124900228 ENSG00000167774 TRIP12 MVB12B AP003717.1 ENSG00000269646 TMEM140 LINC02733 SECISBP2L
POLR2K ATG12 TRAPPC3 ATL3 MRTFA NEIL3 ARMCX1 HNRNPM MYL6B ARMCX5-GPRASP2 LINC00685 PSMD13 APH1A ENSG00000230438 CBLN2 ENSG00000268015 ZNF581 RPS4Y1 GEMIN8 ENSG00000274500 GXYLT1 GPAT4 LOC124900516 ZNF439 COMMD8
GABRA3 TCAIM EDN1 SRRM2-AS1 MINK1 C10orf143 AC098850.2 AOC4P AL358472.3 FBXO4 FKBP11 XRCC1 APRG1 ENSG00000225741 PGRMC2 ZNF593 SPTLC2 LOC100421468 IRAK4 RUSF1-DT TPMT ZFC3H1 ENSG00000237301 RPS26 SLC41A3
MTTP AC114271.1 JRK NR4A1 PRPF18 TRBV27 ENSG00000214659 SERPINC1 EIF4ENIF1 ENSG00000275801 OR10J5 LINC02072 ENSG00000225205 RNA5SP141 STX16-NPEPL1 PSMD3 AL359258.2 GCGR RDXP1 NEK7 LMBRD1 MIR1915 GZF1 SH2D7 ENSG00000223707
CREB3L3 CGREF1 RPAIN RBBP8-AS1 LINC03016 HDHD5 ENSG00000273724 LYPLA1 HTT-AS TEX14 ENSG00000255966 PDLIM2 BUB1B SPEF2 ZNF286B SOX9-AS1 ENSG00000251535 ZNF174 MIR583 KAT6B LINC02542 AL356859.1 COL4A3 ENSG00000270989 HPS5
RASGRP3 USP21 MIR3146 SLC5A3 ACTA2 ZNF429 ENSG00000244036 ENSG00000255909 SENP6 TUBGCP2 VPS9D1 GADD45A SPTB PRKAR2B LINC02210-CRHR1 CHRM3 RNA5SP20 PI4K2B SNW1 ENSG00000236932 MKLN1 ENSG00000233695 SPMIP4 RGL2 ASH2L
CHD1 OCIAD2 TKFC ENSG00000234336 RHOB LZIC METTL23 AOAH RPS15A COX10-DT ENSG00000197182 AP000944.1 IL6R-AS1 H6PD C11orf98 FAM135A FADS3 ZMYND15 CNTN6 MAST4 ENSG00000257052 POLE2 LOC124904631 TMEM216 AL662884.1
ENSG00000255136 PNPLA2 H2BC12 AL359649.1 CGA TMEM11 SLC1A5 HMMR MBTPS2 REL MNMIP1 NRBF2 SNORA41B RNF7 ENSG00000277112 F13B KRAS USP27X-DT BRICD5 SEC24B LINC01985 TULP2 RASSF4 BOD1L1 IGF1
ETFRF1 NEUROG3 LPIN1 ENSG00000215156 LIPE EIF1AD SMURF2 CTTNBP2 STK36 ENSG00000280734 AL513314.1 AC073389.1 ENSG00000237174 RPL13A RN7SKP114 DCK DCUN1D3 ENSG00000278918 LINC01264 ENSG00000250573 CASP2 SRPK3 AC233992.3 FOXD1 LYPD3
ENSG00000234690 ENSG00000262001 FDXACB1 SLC35A1 MACF1 PSTPIP1 LOC102723364 ENSG00000255977 LYNX1 CLSTN3 AL133260.2 VPS39 ATP8B2 MIR519D PKD1L2 DENND2C ESCO1 AC113331.1 ALDH3A1 DNMT3A TMEM109-DT AC021016.3 ENSG00000270701 DDX11 RPL39
AP1S3 SPATA20 TPR F2RL3 AC026803.2 AC125603.3 ARHGEF39 MIR128-1 TRAPPC2 NCAPH2 ZC3H7A ENSG00000254732 AC027045.2 ENSG00000253395 AL133520.1 TRAK2 LINC02798 GNG10 HMBS FRG1 ATP5PBP1 OGG1 MAP3K13 ING2 UTP23
CNOT12 LOC100422639 ABLIM2 ZNF304 POLG ZBTB34 PRDX3 MORN4 ZNF438 MIR626 GTF2IRD2B ENSG00000283257 SMOC2 HMGB1P7 RANBP9 AC009292.2 SH3PXD2A LOC101928893 AC048344.4 FAM151B-DT SHANK2 ENSG00000232362 ANKRD37 GGTA1 MAGEA1
TRAV21 MTCYBP44 ATXN2L CLDN14-AS1 MYO5B ENSG00000255155 NUDCD2 ENSG00000252839 PIN1 ENSG00000249359 HBZ AC018695.6 ENSG00000230021 CCDC30 SNAI3-AS1 PLD2 TTC31 FKTN ALB TBC1D22A SART3 CPA6 ENSG00000257808 SLX9 E2F5
ACSS2 ENSG00000273155 AC103853.1 TSLIG2 C7 MIA3 MIR1298 SNORA71E SEPTIN9 CKS2 PROX1 DNAH3 SUN2 SUCLA2-AS1 ZNF430 LINC01746 POFUT4 CISD1 USP42 TMC7 NME9 RN7SKP100 ENSG00000226441 RASAL2 CACNA1G-AS1
Z94721.1 PLEKHB1 MIR3681HG LINC01431 NAA16 LOC124900538 ABCF3 KDM2B DPP7 ENSG00000206145 SHC4 KSR1 ZNF236 FBXO43 MIR550A2 PDE11A-AS1 AC023347.1 CNOT2 PHKA1-AS1 FBXO5 EOGT CERS6 CPA3 ENSG00000259238 ULK3
DNM1 IKZF2 AC073283.2 CYP4A44P MORN5 PANK1 ARRDC3 ATP8B1-AS1 OSGIN2 RUNX1T1 NUDT19P5 PPP6R2 ZNF252P-AS1 FAM227A ATP6V0B AC013472.2 AC119677.1 BICD1-AS1 AC105362.1 LTA4H ENSG00000259349 ENSG00000261459 ANP32A POU2F2 ZNF761
SMC4 TMEM25 SSPOP SLC45A4 CBY1 LINC00665 RNU6-522P P2RX1 ZNF695 STPG4 ENSG00000235021 RPS12 SNORD38D ENSG00000186184 ENSG00000263585 AL158211.2 LOC124900179 TYK2 AC087239.1 DNAI4 SCAF1 ZFP36L1 TNK1 SLC49A4 DYRK3
RNU6-752P MTCYBP45 GNAQ EGR1 RAB39A CAPZB KCNIP2 PTPRN IDNK PTCD3 PDS5A MKI67 SCP2 ERMAP AC090826.2 SURF2 MXRA7 ERRFI1 INTS6-AS1 SFMBT1 TRIB2 ENSG00000254119 AC124283.1 MUTYH FAM227B
RNU6-808P ENSG00000231856 NOX5 CACHD1 PIK3R2 CHMP1AP1 AC104472.1 RAB33A SMIM7 SRGAP2C SMIM10L2A MKS1 WWC1 CCRL2 ACP3 ENSG00000259556 ENSG00000269054 CRYGC HSD17B2 SLC20A1 LINC03040 AC016751.1 SIX5 ENSG00000214743 DUSP6
HBG1 MIR591 KRT23 AL513324.1 STARD13 FOSB OBSL1 NUP62 ALPK1 ID2-AS1 XPO1 CCDC78 LCNL1 EYS ENSG00000235035 CHD3 DCXR-DT ENSG00000283117 CSNK1D RNU4-42P EFNB2 BORCS8 NID2 PITHD1 ENSG00000279281
SEC14L4 TTC9-DT KILH REN GMFG LINC02068 TLR5 SDK2 TST ETV2 ENSG00000277524 HCN2 NUTF2 MRPL37 ENSG00000253320 ENSG00000237517 CLEC2D ANAPC7 SLC13A3 ENSG00000227540 STRADA YJU2B SENP3 ENSG00000266904 CKAP4
KCNJ4 RPL17P16 ENSG00000267647 ARGLU1 ATF6-DT ENSG00000280265 HABP4 ENSG00000223716 POLE4 SYT2 TSPOAP1-AS1 NIPSNAP1 SUPT7L MMUT MT1P3 AL355297.2 YWHAH-AS1 ENSG00000255786 ARMC7 PYCR2 TSNAXIP1 ZAR1L AL358790.1 H4C9 MYO1C
LOC124904546 RFESD CROCCP2 SPATA42 FAM193A ENSG00000280778 PRPF39-DT CCDC184 NISCH GEMIN7 RAB23 PRRT3-AS1 METTL18 SUZ12 NRSN2 DNA2 CPLX1 CCDC51 GABRR1 HCP5 SLC16A1 UBQLN1 KPTN TMEM64 AP001453.1
ENSG00000274823 ENSG00000251838 RELL2 CD83P1 PPFIA2 ARHGAP11A GATB EVI5L AMER1 ERV3-1 ENSG00000239919 PLEKHA5 LOC105371430 FDPS PFKFB3 AC068726.1 HAUS3 USP10 PTPN7 LOC124903387 ULBP1 ENSG00000265907 ENSG00000241754 ENSG00000236274 SIRPD
ENSG00000267395 CCDC83 RNU6-466P TTC19 CENPV IGKC OPTN SEC23A ENSG00000260000 DDX39B LINC02191 NOP9 COTL1 PLCXD2 SNHG20 ENSG00000274322 AC078929.1 ENSG00000224231 LINC03009 ENSG00000256276 AC124276.1 NKAPP1 PAPPA-AS1 ZNF782 SNHG8
PRUNE1 PITPNM3 AC106782.5 ADCYAP1 RNA5SP72 LOC124900375 UNC119 MIR365BHG ADIPOR2 AC022001.2 BZW1 ENSG00000224235 OIP5-AS1 GNB1 C10orf88 NAA35 ADAT2 AL365356.3 CNKSR3 RUSC2 MYADML SEMA4B CLRN1 IL6ST DDX39B-AS1
LOC124906209 NLRC5 AC093904.4 XAB2 AP005262.2 TIPIN ZNF816-ZNF321P FBXO6 CD3D DNAJB5 ENSG00000259784 DACH2 MTCO3P2 SVIP NBPF15 ENSG00000256287 ZNF839 LINC00877 FOXA3 RNA5SP189 UBN2 PAQR5 LOC100420981 POLRMTP1 DCAF13
VCL PNRC1-DT EPHA1 PBRM1 SCFD2 TMPPE HPRT1 DNAJC22 HNF4A-AS1 AC103703.1 ARHGEF3 PCCA CRYBG2 AL138767.1 NDUFAF2 NFIB AC010198.1 TNNC2 TRAJ58 RNVU1-28 HIGD2A ENSG00000244300 ZNF622 SERPINB1 GINS1
ENSG00000257582 LAMTOR2 RAB3C PCDHGA7 ALKBH3 ENSG00000270986 DYNC1LI2 ARK2N POLR1B KRT18P59 ENSG00000260430 SPATA1 RPL18P8 ATN1 ERICH6 PSD4 TMT1A SNORD105 DDHD2 LIPG SYT5 UBE2Q2P1 UQCRQ AC006116.9 LOC101928087
RBM14-RBM4 AC090360.1 NNT ZNF2 SWI5 RNU6-626P KCTD20 AP001160.2 KCNH2 SNF8 AC242426.3 POGLUT2 PSMD7-DT SHBG POGLUT1 AC104662.2 SLC25A28 XRCC4 AC009951.5 CDK2 SLC7A15P TCEA2 SLC35F1 CTIF RNF17
GDF15 LHX4 MLH1 CCDC8 TUG1 LINC01446 RAB8B ENSG00000253817 AC008871.1 LYAR ENSG00000237137 PINLYP ENSG00000249599 FADS2 NHEJ1 LYRM7 KCNJ2-AS1 LRIF1 RNU6-735P ALG10 ANXA7 RGMB-AS1 EEF1A2 B4GALT5 SATB1
ENSG00000188365 MED10 DIP2C FBXO28 CHERP PAFAH2 ENSG00000063587 PLEKHA1 AGBL4-AS1 AC013448.1 TNFRSF10C ENSG00000233975 RNU6ATAC36P DCUN1D1 SLC38A6 DNAJA3 ZIC5 ZNF670-ZNF695 CYSRT1 SPTSSA SNORD113-1 CNN1 ENSG00000226683 RNU7-27P LETMD1
KLHL25 ENSG00000278650 ENSG00000233235 PUM1 CD74 POLD2 AC012560.1 ENSG00000261761 NRXN1 PTS MEIOB CLN8-AS1 SSU72 NPTXR PIEZO1 ZNF615 FBXO45 ENSG00000254779 ZBTB43 NOL12 CLEC4OP LAS1L ANO7 HOXC6 AC010530.1
ELK1 MPIG6B AP4S1 GABPA CDC73 ZNF552 GMPR2 ENSG00000272994 PMEPA1 H2BC10 LINC03013 ZNF585A FCSK RAD50 ACCS TRIM69 NUDT22 PBX1-AS1 TMEM237 GPBP1 ENSG00000217786 ENSG00000259477 GIHCG MYMX CLPSL2
APOC3 TSNARE1 GLE1 PPCS MIR550B2 GPRIN1 ENSG00000273432 KDM5B RGS9 LINC01012 ENSG00000232412 ATP5MC3 COL8A2 RN7SL326P ATPSCKMT AC018761.4 ANKRD46 TRAJ55 LRG1 CD99P1 SEC24C MISFA LOC107985380 GPN3 GFRA3
AC009118.2 ENSG00000271443 SNHG29 UBE2H ZNF175 AC009974.1 ZNF524 AP1AR ARFIP1 USP38 EMCN NALF1 LPP-AS2 TOPORS SNX13 ENSG00000273637 FOXD3 CHSY1 EEF1AKMT2 EIF5 AC011455.1 GCK AC099509.2 AC016396.1 MIR194-1
LINC02458 CTSF ENSG00000205625 RN7SL353P RNU6-1158P LOC100418885 RNU2-63P PLTP HCG25 PSMD11 ARL13B AC233992.1 TMEM222 AL162311.3 ZEB2 SLC39A8 TIMM50 RDH10-AS1 GFM1 SLC66A2 ABCG1 FAU SEC13 ENSG00000280269 C17orf113
AL442128.2 ENSG00000229715 PRTFDC1 DOK2 EBF2 RN7SL47P UBA6 APLP2 PRSS16 SF3B2 TBC1D20 ARMC1 GCNT1 RN7SKP151 BCAR3 ENSG00000230860 ZNF614 ENSG00000282836 DEPDC1B ENSG00000228737 FZR1 PRKG1-AS1 BLCAP ENSG00000215464 FRAT1
TGILR ENSG00000267022 ENSG00000254601 MADCAM1 TRAPPC2B IGSF11 HADH RABGEF1P1 LOC100419318 RPL13AP27 SNAP25-AS1 AC027682.6 OR5K4 AL049597.2 CDC42SE2 ARAP2-AS1 GEMIN6 MIDN LRRC8B ZNF491 SLC43A2 VKORC1L1 MIR4422HG UQCC3 DPY19L2
CCDC70 ADGRF4 RBBP4 MCL1 RPS2P29 SP1 ZNF597 AP001922.2 CCNQ PCGF3-AS1 AC105137.2 YIPF3 SSH1 DYNLL1 ITGA9-AS1 RPL15 ENSG00000258728 NPAS2 CHST10 NCAPD3 ENSG00000255864 ZNF202 VRK1 CCDC107 RHEB
AL354726.1 ENSG00000224928 AL031600.2 DPM3 FARS2 RNF216P1 ENSG00000227295 AF001548.1 PPP1R3D DIO1 ENSG00000272647 ZC3H12A TTC12-DT GRB10 STX7 CPSF2 RABGAP1L TBC1D13 TNFSF8 ZFAND4 EXOC4 LBR SMC6 BCKDHB AC007663.3
FAM86FP IFI16 ZNF318 PRR14 CKAP2L CREB3L4 PPP3CC CDKN2D BRI3BPP1 RNU6-472P AC011816.2 PCYOX1 ENSG00000277324 SFXN5 MIR3116-2 FJX1 ZDHHC14 SLC35A2 PRKCE PRRC1 FOXN3 ENSG00000280310 THUMPD1 ENSG00000231503 TRD-AS1
RNASE7 PMS2P4 NAA50P2 AC109322.1 WASHC2C MIR3180-4 TMEM129 CDC42EP3 ENSG00000274874 ENSG00000264300 AL136501.1 ENSG00000273299 C19orf73 GNAI1 LINC02949 SNHG28 ENSG00000254687 PRAMENP PSMD14 PI16 ECE2 ENSG00000229237 PHF5AP4 A1BG ERCC5
MIR1273H RNU1-132P AASS ZFHX4 LINC00958 HMGB3 GOSR1 SNRPD2 RGS18 CCNB1IP1 POLR2J4 AC092953.2 RPL26L1-AS1 BAZ1B MIR3190 ENSG00000267001 TBC1D2B GAPT PGAP6 PHKB PRMT5 ARHGEF17-AS1 RPL38 MEA1 UGP2
NDC80 CCDC13 SULF1 ARB2A MAFK CCNB1 ENSG00000278993 ENSG00000231909 PCM1 FAM86B3P ENSG00000249494 PPM1A TRIM44 CBFA2T2 FADD ENSG00000233806 ENSG00000275372 IK SENP2 ENSG00000261259 ATP5MC2 RCCD1 NCR1 MBOAT1 FGF19
LINC02722 NUDT2 FAM185A ENSG00000231017 CKAP2 GLB1L MYL4 SUB1 LINC03235 NACC1 MVD ENSG00000276141 NPPA-AS1 WDR81 CEACAMP10 AC009309.1 LIPT2 CAD NADK2 DDIT4 ENSG00000271002 RNA5SP238 LOC107985688 MXD3 AL162171.1
ENSG00000228015 KRT77 ENSG00000279786 AL160408.2 CWC27 ENSG00000253512 ENSG00000268581 SMIM29 AC009120.4 ENSG00000251614 SMIM19 SLC35C1 WNT3 CHRNA3 HEPACAM2 TSHZ2 ENSG00000250114 AC068205.1 AK4 LXN RBM39 AC012467.2 PFKFB1 ANKRD17-DT CSTB
ENSG00000270850 PLA2G4C AL358072.1 ATG4A LOC124900886 CNTD1 MIR599 PRR16 SPATA24 CCNJL LOC124900339 RPL24 ABHD2 ENSG00000151067 PCDH12 AC099329.1 AC013549.4 AL139286.2 MYORG ALOXE3 PHYH LOC124905065 CDH24 APOE SLC22A23
PITPNM2 ENSG00000179038 ENSG00000276528 ABCA4 SNX30 MIR616 AC110011.1 PPP2R5C MIR425 ELMO1 ZKSCAN2 EIF4A2 MIR6781 SLC43A3 VANGL1 SH3GLB2 DHRS12 PMF1 ALKBH5 UBTD2 AKAP7 LINC01300 ZRSR2 PRKRIP1 C5
TMEM123-DT PSMB1 MERTK RNU6-218P SELENOW SMG1 ENSG00000261485 RAB21 FAHD2A ENSG00000214826 ENSG00000213204 AC025257.1 IGSF8 ASPN BLTP1 RNU2-6P YES1 ANKRD27 ENSG00000279322 TOMM34 KIFBP RDX KLHL21 FGFR1OP2 AC104187.1
C3orf62 FAUP4 QPCTL SERPINB6 AC068790.6 STARD10 KIF7 CYTH1 LRRC37A DSTYK ZNF517 TBC1D14 P2RY14 PPP1R26-AS1 MRPL42 MCPH1-DT SETMAR ENSG00000227775 ENSG00000245768 ALDH1A1 LINC01623 ISY1 ANP32AP1 RBM20 PKP4-AS1
TSC22D4 TOX DFFA AC027031.1 AL138966.2 ENSG00000260657 ENSG00000260093 C1D ENSG00000228265 SLC8B1 GBA2 LLGL2 PKD2 LINC02425 EME1 MAPK6-DT TIPARP ENSG00000256372 PCYT1A MLXIP PSENEN BEGAIN EXOSC3 ZNF736 ARL5B
IFT54 AC119427.1 FGF16 SRD5A3-AS1 PCDHB2 DYRK1A TNIP1 INPP1 GPATCH2 SYS1-DBNDD2 CPEB3 CNNM1 U62317.1 B3GNT3 PTER TRIM47 RPL17P41 RNU6-1280P MEMO1P4 NDNF RNU6-481P TMEM33 ANKRD18EP CXXC5 PIGP
PITX2 MAX ENSG00000239443 NIPAL2 RAG2 AL158211.1 COG7 FOXP1 ETV1 C14orf39 BEST1 BSDC1 MPP1 AL162412.1 MRPL19 ENSG00000146521 LOC100422263 ENSG00000280575 NSG1 EMID1 ENSG00000253480 ENSG00000251604 SCGB1C2 YWHAH ENSG00000259709
PRSS51 CDKN1C ADAMTS9 ADO ENSG00000116957 FBXL16 DDX25 STAP1 SEC61G PTGDS CENPP RAB40A ENSG00000257545 LDB1 ENSG00000223787 LRPPRC RPL31P22 ENSG00000273062 ENSG00000282978 ENSG00000213025 POLR3G ENSG00000277757 PABPC4 DOCK5 EZH2
